Organism: Homo sapiens
Source: miEAA, GO Annotations indirect mature

microRNAs (44):
- hsa-miR-30b-5p
- hsa-miR-24-3p
- hsa-miR-6778-3p
- hsa-miR-3156-3p
- hsa-miR-6749-3p
- hsa-miR-4494
- hsa-miR-221-5p
- hsa-miR-532-3p
- hsa-miR-6829-3p
- hsa-miR-208b-5p
- hsa-miR-4463
- hsa-miR-4635
- hsa-miR-4284
- hsa-miR-6791-3p
- hsa-miR-125b-2-3p
- hsa-miR-208a-5p
- hsa-miR-4485-5p
- hsa-miR-149-5p
- hsa-miR-9-5p
- hsa-miR-660-3p
- hsa-miR-3663-5p
- hsa-miR-4716-5p
- hsa-miR-188-3p
- hsa-miR-6788-3p
- hsa-miR-562
- hsa-miR-186-3p
- hsa-miR-5193
- hsa-miR-29a-3p
- hsa-miR-34a-5p
- hsa-miR-2276-3p
- hsa-miR-767-5p
- hsa-miR-8073
- hsa-miR-1307-3p
- hsa-miR-224-5p
- hsa-miR-25-3p
- hsa-miR-29c-3p
- hsa-miR-1281
- hsa-miR-4301
- hsa-miR-34c-5p
- hsa-miR-5697
- hsa-miR-29b-3p
- hsa-miR-26b-5p
- hsa-miR-3157-5p
- hsa-miR-335-5p

microRNA set: platelet activating factor receptor activity (GO:0004992)
